Organism: Homo sapiens
Source: Harmonizome dataset GO Biological Process Annotations 2015
Set type: biological process

Genes (7):
- OAT (ornithine aminotransferase)
- PANX1 (pannexin 1)
- PANX2 (pannexin 2)
- PANX3 (pannexin 3)
- SPAST (spastin)
- TWNK (twinkle mtDNA helicase)
- VCP (valosin containing protein)

Set: protein hexamerization
The formation of a protein hexamer, a macromolecular structure consisting of six noncovalently associated identical or nonidentical subunits. (Gene Ontology, GO_0034214)
Link: http://amigo.geneontology.org/amigo/term/GO:0034214
